# rno00030 Pentose phosphate pathway

Organism: Rattus norvegicus
Source: miEAA, miRWalk Pathways mature

microRNAs (1):
- rno-miR-122-5p
